Organism: Homo sapiens
Source: CellMarker 2.0
Tissue: Liver
Condition: Extrahepatic cholangiocarcinoma

Marker genes (5):
- CFTR (CF transmembrane conductance regulator): experiment (PMID 32173382)
- KRT19 (keratin 19): reported as CK19; experiment (PMID 32173382)
- KRT7 (keratin 7): experiment (PMID 32173382)
- SCTR (secretin receptor): experiment (PMID 32173382)
- SLC4A2 (solute carrier family 4 member 2): experiment (PMID 32173382)

Cell type: Cholangiocyte, Liver, Extrahepatic cholangiocarcinoma
Cell Ontology: CL:1000488
Papers: Molecular classification and therapeutic targets in extrahepatic cholangiocarcinoma. Journal of hepatology 2020 (PMID 32173382)
